ionotropic glutamate receptor complex
Danio rerio, Gene Ontology annotations

A multimeric assembly of four or five subunits which form a structure with an extracellular N-terminus and a large loop that together form the ligand binding domain. The C-terminus is intracellular. The ionotropic glutamate receptor complex itself acts as a ligand-gated ion channel; on binding glutamate, charged ions pass through a channel in the center of the receptor complex.

Identifier: GO:0008328
Parent terms: is a monoatomic ion channel complex; is a neurotransmitter receptor complex
Child terms with annotated genes: NMDA selective glutamate receptor complex (10); AMPA glutamate receptor complex (20); kainate selective glutamate receptor complex (7)
Aspect: cellular component
Evidence codes: ISS sequence or structural similarity

Genes annotated directly (2):
- shisa9a (shisa family member 9a): part of, ISS
- shisa9b (shisa family member 9b): part of, ISS

Further genes annotated to more specific terms (35):
cacng8a, grin2ba, abhd6b, si:dkey-283b1.7, cacng3b, grin2ab, grin1b, grin1a, grid1a, gria2a, grik6, si:ch211-264f5.8, cacng4b, cacng7a, grik3, gria3b, vwc2l, grin2ca, grin2da, grid2, si:ch211-251b21.1, grin2db, grik5, grik1b, grid1b,
cacng2b, grik4, grik2, cacng5a, grin2aa, grin2bb, grin2cb, grik1a, cacng8b, abhd6a
